Organism: Homo sapiens
Source: Harmonizome dataset DisGeNET Gene-Phenotype Associations
Set type: phenotype
Association: gene-phenotype associations curated from genetic association studies
Measurement: genetic association by data aggregation from genome-wide association and other genetic association studies

Genes (50):
ARSA, ALDH18A1, LMNA, TPM2, ALS2, EMD, DYSF, COASY, CYP2U1, SLC5A7, TLK2, GJB1, KY, TMEM43, LRSAM1, MYPN, HADHA, SYNE2, MYO9A, POMT1, SYNE1, SLC18A3, SGCA, FKRP, HADHB,
BICD2, COL6A1, ATL1, CAPN3, SNAP25, TPM3, SLC25A1, FHL1, PSAP, SYT2, CRPPA, FBN1, CHAT, DMD, B4GALNT1, FKTN, AIFM1, VAMP1, KMT2B, PNPLA8, INPP5K, ERLIN2, COL13A1, AGRN, PANK2

Set: Toe-Walking Gait
Link: https://www.disgenet.org/browser/0/1/0/C0427144
